# host-mediated regulation of intestinal microbiota composition

Organism: Homo sapiens
Source: Harmonizome dataset GO Biological Process Annotations 2023
Set type: biological process
Association: gene-biological process associations from curated gene annotations
Measurement: association by literature curation

The biological process involved in maintaining the steady-state number of cells within a population of free-living cells such as the bacteria in the gut. (Gene Ontology, GO_0048874)

Genes (7):
CX3CR1, LRRC19, MUC2, CARD9, SPRR2A, ST6GALNAC1, NAPEPLD

Link: http://amigo.geneontology.org/amigo/term/GO_0048874
